Organism: Nakaseomyces glabratus CBS 138
Source: Gene Ontology annotations
Aspect: biological process
Evidence codes: IEA electronic annotation

Genes annotated directly (1):
- CAGL0L02211g: acts upstream of or within, IEA

GO term: cholesterol homeostasis
Any process involved in the maintenance of an internal steady state of cholesterol within an organism or cell.
Identifier: GO:0042632
Parent terms: is a sterol homeostasis
